# ICD10:I3

Organism: Homo sapiens
Source: DISEASES (Jensen lab), knowledge channel; confidence from 1 to 5

Genes annotated directly (1):
- ELN (elastin): confidence 5, MedlinePlus
